Organism: Homo sapiens
Source: miEAA, GO Annotations indirect mature

microRNAs (93):
- hsa-let-7a-5p
- hsa-let-7b-5p
- hsa-let-7c-5p
- hsa-let-7d-5p
- hsa-let-7e-5p
- hsa-let-7f-5p
- hsa-let-7g-5p
- hsa-let-7i-5p
- hsa-miR-100-3p
- hsa-miR-10a-5p
- hsa-miR-1178-3p
- hsa-miR-124-3p
- hsa-miR-1244
- hsa-miR-1251-3p
- hsa-miR-1294
- hsa-miR-15b-5p
- hsa-miR-196a-5p
- hsa-miR-196b-5p
- hsa-miR-197-3p
- hsa-miR-202-3p
- hsa-miR-24-3p
- hsa-miR-31-5p
- hsa-miR-3157-5p
- hsa-miR-3163
- hsa-miR-3174
- hsa-miR-320a-3p
- hsa-miR-329-3p
- hsa-miR-331-3p
- hsa-miR-335-5p
- hsa-miR-346
- hsa-miR-34a-5p
- hsa-miR-3529-3p
- hsa-miR-362-3p
- hsa-miR-3934-3p
- hsa-miR-3941
- hsa-miR-409-3p
- hsa-miR-4433b-5p
- hsa-miR-4458
- hsa-miR-4500
- hsa-miR-4646-3p
- hsa-miR-4691-3p
- hsa-miR-4691-5p
- hsa-miR-4768-5p
- hsa-miR-4773
- hsa-miR-4797-5p
- hsa-miR-516a-3p
- hsa-miR-516b-3p
- hsa-miR-548a-5p
- hsa-miR-548ab
- hsa-miR-548ad-5p
- hsa-miR-548ae-5p
- hsa-miR-548ak
- hsa-miR-548am-5p
- hsa-miR-548ap-5p
- hsa-miR-548aq-5p
- hsa-miR-548ar-5p
- hsa-miR-548as-5p
- hsa-miR-548au-5p
- hsa-miR-548ay-5p
- hsa-miR-548b-5p
- hsa-miR-548bb-5p
- hsa-miR-548c-5p
- hsa-miR-548d-5p
- hsa-miR-548h-5p
- hsa-miR-548i
- hsa-miR-548j-5p
- hsa-miR-548n
- hsa-miR-548o-5p
- hsa-miR-548w
- hsa-miR-548y
- hsa-miR-559
- hsa-miR-5683
- hsa-miR-603
- hsa-miR-6073
- hsa-miR-6749-3p
- hsa-miR-6755-3p
- hsa-miR-6758-3p
- hsa-miR-6792-3p
- hsa-miR-6795-3p
- hsa-miR-6817-3p
- hsa-miR-6826-3p
- hsa-miR-6833-3p
- hsa-miR-6873-3p
- hsa-miR-6887-3p
- hsa-miR-6895-3p
- hsa-miR-7110-3p
- hsa-miR-7162-5p
- hsa-miR-7852-3p
- hsa-miR-8485
- hsa-miR-877-5p
- hsa-miR-921
- hsa-miR-92a-3p
- hsa-miR-98-5p

microRNA set: establishment of protein localization to plasma membrane (GO:0061951)
